Breast_Modlich04_37genes
Homo sapiens, GeneSigDB

Table 3. A list of the top 37 genes associated with EC/ET exposure NOTE. Array data were obtained with Affymetrix GeneChip HG-133A for 10 breast cancer patients. Abbreviations: cds.  coding sequence; incl.  including.

Tissue: Breast
Study organism: Human
Platform: affy_U133Plus2
Source paper: PMID 15475428, Table31

Genes (26):
ANP32A CCL19 CCL5 CDKN1A CXCR4 CYBA DDB2 FDXR FKBP11 FOXM1 GDF15 HBA1 IGFBP3 ISG20 MMP9 NTN3 PLIN2 PPP3CA RPS27L RRM1 SYNCRIP TIMP3 TM4SF1 TPM2 UBE2S
WBP11
